# S1PR1

Organism: Homo sapiens
Source: Enrichr library BioPlex 2017
Set type: proteins that physically interact with the named protein or belong to its complex
Resource: http://bioplex.hms.harvard.edu/

Genes (19):
RAP2A, ATP1A3, SRC, HK3, GOLPH3L, TTYH3, POTEF, GNAQ, CD47, ACP2, ATP2B3, GNA13, LMBR1, ATP12A, GPRIN1, HRAS, ARL10, CLEC2D, GNG5
